bile acid nuclear receptor activity
Mus musculus, Gene Ontology annotations

A nuclear receptor activity regulated by a bile acid binding and modulating the transcription of specific gene sets transcribed by RNA polymerase II.

Identifier: GO:0038186
Parent terms: is a nuclear receptor activity
Aspect: molecular function
Evidence codes: IEA electronic annotation; IMP mutant phenotype; ISO sequence orthology

Genes annotated directly (2):
- Nr1h4 (nuclear receptor subfamily 1, group H, member 4): enables, IMP PMID:21757002; ISO; IEA
- Vdr (vitamin D (1,25-dihydroxyvitamin D3) receptor): enables, IEA; ISO
